BAG3-related myofibrillar myopathy
Homo sapiens, Orphanet rare diseases and associated genes

A rare myofibrillar myopathy characterized by childhood-/adolescent-onset progressive myopathy with proximal and/or distal muscle weakness that commonly progress to involve axial muscles due to BAG3 mutations. Patients present with toe-walking, gait disturbance, fatigue, rigid spine, scoliosis and joint contractures (particularly of the knees, ankles, and hips). Respiratory insufficiency and cardiomyopathy are frequently present. All patients exhibit a sensorimotor axonal/demyelinating (often with giant axons) peripheral neuropathy contributing to distal weakness and sensory loss. Disease typically progress rapidly in childhood-/adolescent-onset patient, however few adult-onset patients reported to have milder, slower progression with limited cardiac or respiratory involvement.

Identifier: ORPHA:199340
Parent terms: is a Autosomal dominant distal myopathy; is a Myofibrillar myopathy

Associated genes (1):
- BAG3 (BAG cochaperone 3): disease-causing germline mutation(s), PMID:19085932
